Transcription factor: ZNF525 (zinc finger protein 525)
Species: Homo sapiens
Database: ChEA3 tissue library, liver
Content: genes co-expressed with the factor in samples of this tissue

Co-expressed genes (300):
ZNF813, ZNF137P, ZNF765, ZNF701, ZNF845, ZNF415, ZNF611, CTD-2331H12.8, ZNF550, ZNF154, BCLAF3, ZNF28, ZNF761, ZNF808, EIF2AK3, RCAN3, MAP3K1, LRRC37BP1, ZNF468, EDRF1, CSNK1G1, ZNF614, TPM3P9, OBI1, TRIM17,
ZNF607, ZNF571, PPFIA1, MYO9A, NR2E3, RHOBTB2, ZNF816, CREB1, ZNF702P, ASRGL1, RIMS1, SMIM10L2A, CDKL5, FSIP1, CERS6, CSPG4P10, CA5B, PDPR, ZNF83, ZNF518A, ZNF322, ZNF629, CTPS2, PARG, RP11-255H23.2,
TAOK1, TET1, TULP4, PDPK1, ZNF160, ZNF649, CDK2, PARGP1, UBE2Q2, GAN, RAB40A, NBEA, TMF1, CHFR, ZNF766, ZDHHC20, MLEC, ZNF43, KRAS, MED13L, ROCK1, BMS1, SPIN4, HNRNPUP1, KIF27,
KHDRBS2, TANC2, CASP8AP2, PSPC1, RP11-15H20.8, SMURF2P1, PHF24, ZNF549, LRP2BP, ZNF267, PRIM2, UNC119B, ZFP90, TRPV5, KDM5B, FER1L5, RPS6KB1, TIAM2, DCP1A, CRISPLD1, SMG1P6, STRIP1, RP11-345P4.6, MAP9, TBC1D26,
ALX3, FAM231D, YAP1, ZMYM4, GRIP2, NSD3, RAB11FIP2, ZKSCAN2, MIER3, ERVMER34-1, UHRF2P1, B4GALT6, ZNF107, BEND3P3, CCDC150P1, TDH, CDC14A, CARD14, ZNF969P, RCN1P2, MRPS6, OGFRL1, CSNK1A1, TLN2, TLK2,
ZNF548, SLC9A7, ZYG11A, GALNT7, FAM53C, HAPSTR1, GS1-259H13.13, GRIP1, ZSCAN32, ZNF286A, HNRNPU, TMED7-TICAM2, ZBTB45P1, RCN1, SACK1F, AGAP14P, NCBP3, ZNF431, RP11-611O2.3, DNAAF4, AF011889.5, LRRC37A11P, HOXA1, PDXDC1, NBPF5P,
ZNF737, ARHGEF38, EIF4ENIF1, RP11-848P1.9, RBM5, ZNF124, RP11-252A24.2, AC092835.2, LRRC63, ZNF610, ENPP7P4, ZBTB40, HSPA12A, TMEM260, CSPG4P11, TBC1D3B, ZNRF2P2, ZNF718, ZFAT, ZNF432, ZNF600, ARID3B, GUCY2C, ZNF613, SYT16,
RPSAP41, NLRP3P1, RNF2, FGF11, INHCAP, VPS11, PPP1R2, THAP9, HLA-L, TTBK2, FAM91A3P, CTD-2666L21.1, FGF10, B4GALT4, RAB3D, RP1-283E3.4, SLC25A24P1, BMS1P4, MRPS31P4, CYP4F25P, PPP2R2D, FUT4, RP11-166B2.1, RP11-23J9.7, IGSF3,
CTTNBP2NL, SYTL5, RP11-1023L17.1, RP11-353N4.5, SLC44A3-AS1, ZNF512, LA16C-306E5.2, WDR77, RP3-465N24.5, CSNK2A1, EAF1, XKR7, UBE2Q2P2, GTF2I, HCAR3, ZNF532, HSD3BP5, CTD-2116N17.1, RP11-123K3.4, SMIM10L2B, ALG10, SLC30A5, ZNF404, AC027682.1, METTL6,
CH17-478G19.2, XXBAC-B33L19.15, ZNF705EP, CENPN, CCDC180, ZNF286B, RBM12B, ZNF608, VIPR2, BICD1, RP11-834C11.7, AC213203.1, MED17, MRPS31P5, ULK4P2, ZNF605, SCAMP1, DNAJB14, RFPL3S, SLC25A36, PRR34, RP11-27I1.4, ATE1OSP, RP3-449O17.1, CDYL2,
TCTN2, MATN1, AC243587.1, HMGN2P5, USP3, C5orf67, GNRHR, PYY2, MEX3C, OVOL1, GUSBP2, RBBP4P2, DNM1P51, RP11-453E17.3, RP11-23J9.6, GUSBP1, NKAPP1, EXO5, H3-7, ENDOU, LINC01347, RP11-458D21.5, IL36RN, SUGT1P1, GPN1,
FAM219B, ADAM21, AC092798.2, ZNF211, RP11-478C6.2, RP11-55J15.2, RP11-723O4.3, TMEM167A, ANKRD6, TMEM200C, ANKRD18EP, OR2C3, LRTM3, RP11-100G15.12, SUGT1P2, ZNF417, OOSP1, PAX9, RP11-330M2.4, CD99P1, PCBP2P1, ATXN7L3B, FAM86B3P, LRRC37B, SPECC1L-ADORA2A
